Organism: Bos taurus
Source: Gene Ontology annotations
Aspect: molecular function
Evidence codes: IDA direct assay

Genes annotated directly (1):
- AMT (aminomethyltransferase): enables, IDA PMID:2211640

GO term: lipoic acid binding
Binding to lipoic acid, 1,2-dithiolane-3-pentanoic acid.
Identifier: GO:0031405
Parent terms: is a fatty acid binding; is a heterocyclic compound binding; is a sulfur compound binding
